microRNA set: negative regulation of receptor signaling pathway via JAK-STAT (GO:0046426)
Species: Rattus norvegicus
Database: miEAA, GO Annotations indirect mature

microRNAs (8):
rno-miR-383-5p rno-miR-30c-5p rno-miR-30a-5p rno-let-7d-3p rno-miR-190a-5p rno-miR-338-3p rno-miR-124-3p rno-miR-30c-1-3p
